Set: GABA-ergic synapse
Species: Homo sapiens
Database: Harmonizome dataset GO Cellular Component Annotations 2025
Link: http://amigo.geneontology.org/amigo/term/GO:0098982
Set type: cellular component
Association: gene-cellular component associations from curated gene annotations
Measurement: association by literature curation

Genes (24):
- ARHGEF9 (Cdc42 guanine nucleotide exchange factor 9)
- ATP2B3 (ATPase plasma membrane Ca2+ transporting 3)
- ATP2B4 (ATPase plasma membrane Ca2+ transporting 4)
- BSN (bassoon presynaptic cytomatrix protein)
- CBLN4 (cerebellin 4 precursor)
- CLCN3 (Cl-/H+ antiporter 3)
- DISC1 (DISC1 scaffold protein)
- LRFN5 (leucine rich repeat and fibronectin type III domain containing 5)
- LRRTM1 (leucine rich repeat transmembrane neuronal 1)
- LRRTM2 (leucine rich repeat transmembrane neuronal 2)
- MDGA1 (MAM domain containing glycosylphosphatidylinositol anchor 1)
- NLGN1 (neuroligin 1)
- NLGN2 (neuroligin 2)
- NLGN3 (neuroligin 3)
- NLGN4X (neuroligin 4 X-linked)
- NLGN4Y (neuroligin 4 Y-linked)
- NRXN1 (neurexin 1)
- NSF (N-ethylmaleimide sensitive factor, vesicle fusing ATPase)
- PCLO (piccolo presynaptic cytomatrix protein)
- PTPRU (protein tyrosine phosphatase receptor type U)
- SLC4A10 (solute carrier family 4 member 10)
- SLITRK1 (SLIT and NTRK like family member 1)
- SLITRK2 (SLIT and NTRK like family member 2)
- SLITRK3 (SLIT and NTRK like family member 3)
